Organism: Homo sapiens
Source: Probes & Drugs

Targets (8):
- BLM (BLM RecQ like helicase): biochemical pActivity 8.46
- CYP1A2 (cytochrome P450 family 1 subfamily A member 2): biochemical pActivity 4.5
- CYP2C19 (cytochrome P450 family 2 subfamily C member 19): biochemical pActivity 4.6
- CYP2D6 (cytochrome P450 family 2 subfamily D member 6 (gene/pseudogene)): biochemical pActivity 4.4
- FBXO3 (F-box protein 3): biochemical pActivity 4.4
- FFP: biochemical pActivity 4.9
- LMNA (lamin A/C): biochemical pActivity 5.25
- RAB9A (RAB9A, member RAS oncogene family): biochemical pActivity 4.45

Compound: trans-Azetidine-2,4-dicarboxylic acid
